Transcription factor: RFX5 (regulatory factor X5)
Species: Homo sapiens
Database: ChEA3 tissue library, retina
Content: genes co-expressed with the factor in samples of this tissue

Co-expressed genes (300):
PROB1, HDGF, BOP1, EIF3B, ATAD3A, NSUN2, PKN3, RAB26, P2RX5, RRP36, TRAF2, H1-12P, TFRC, SLC45A3, MTCH2, SAC3D1, CHD1L, BRD9, GCN1, NUP155, GOLPH3, LRFN4, CYCSP24, SIPA1, LY6E,
CEP72, FTSJ1, IMMT, RP11-55J15.2, URB2, UCK2, TEAD4, CCT7, MTHFD1, JUP, ABCF1, TWF2, BYSL, ECHS1, HASPIN, CDC123, RECQL4, EIF4B, PRDX1, TCOF1, SSC4D, MRPL36, HMGN4, RFC2, RNPEP,
TEKTIP1, TSR1, CCT5, MCM2, KCNH3, SMYD3, MRPS27, NME2, COPA, RP11-520B13.8, MTHFD1L, ADCK5, CCNE1, PGAM5, POLR1E, CIMAP1B, CD70, PPM1G, CARMIL1, F12, IGF2BP3, CDT1, NUP188, FOXL2, NUP210,
CCHCR1, PPP1CA, ANXA2R, MCTP1, H2AC10P, RTEL1, ID1, NOTUM, OR6L2P, REXO4, KCNN4, NHP2, S100A6, KLHL17, COLGALT1, LRRC45, TRIM32, ALDH18A1, KRT8P47, TOP1MT, EXO1, INTS13, USP5, CCT3, RP11-343C2.10,
B4GALT2, ELL3, TNPO3, MYBBP1A, MPZL1, PIP5K1A, DDN, TLCD1, PLAA, HSD17B1P1, FAM86C1P, SLC39A1, TOE1, TCF19, RPS6KA1, E2F3, ZNF815P, EIF3I, PRMT5, NPM3, CDCA4, EPOP, LBX2, PHF19, TSSK5P,
RABL6, COL7A1, RPL8, IL27RA, SERBP1, IARS2, APEH, HOXC9, PDCD11, RIOX1, SRPK1, RP11-250H24.2, MRPS16, PHB2, CTPS1, RHOQP1, H2BC7, VARS1, WDR70, NCAPD3, MTIF2, PLP2, CFAP157, PPAN, HMG20B,
ZC3HC1, CITED4, BICC1, C19orf33, CTDP1, POLD1, KRT18, EBI3, ZDHHC23, FPGS, PFN1P3, FRMD8, NOP14, PRDM12, TMEM243, RUVBL1, DPH2, VAV2, HSD17B10, PEDS1-UBE2V1, CHAF1A, SLC26A6, PSMB2, EXOSC5, H2BC10,
HAUS7, SNX18P7, MFSD12, EBP, PUS7, TOB2P1, ARF6, FEN1, ENO1, PFAS, PPM1M, DARS2, ENTR1, BRIX1, TNFSF9, RP11-20L24.1, FGFR4, ORC1, NABP2, MRPS15, SNX18P2, RNF207, PUSL1, TM4SF1, HROB,
CTD-2036J7.1, DLAT, SNRNP40, PRPF4, BAIAP2L1, BARHL1, CHMP4BP1, RP11-80H5.5, PRKAA1, SF3A3, ABT1, SLC25A20, MDH2, MRPL37, SRGAP2D, COA6, VDR, ISY1-RAB43, LRRC14, CCNF, TRIP13, SLC25A15, LY6K, TRIM11, ATAD3B,
NUDT8, NBPF20, EIF5A, QSOX2, RP11-426K3.1, SHC1, H2BC20P, PTDSS1, FOXD4L4, INO80B, CYP27B1, STIMATE, RP11-552F3.12, HOXC10, PFN1, AC068533.7, PLCB3, HOXC5, TMEM184A, CAD, DCAF4, CYBA, DNAAF5, ELK1, ITPR3,
PRR7, ACAD9, TMX2P1, SNRPC, CDSN, KIRREL1, PSMD4, OGFR, MYC, PRTN3, ARRDC2, FSCN1, HPDL, KLF4P1, HNRNPF, PFN1P6, WNT10B, DAP3, IGKV1OR2-108, RCC1, TRAF3, USP35, POP1, GNL3LP1, RPS2,
AL022067.1, TBCE, DTL, HMGA1, PA2G4, RCC2, MYCBP, HRCT1, ABCF2, H2BC17, PMPCA, LAMB3, TWNK, CTU2, NOL6, SPATA24, ATPSCKMT, LSM2, SLC29A1, NFKB2, IMPDH2, GPRC5D, AKR1B1, NBEAL2, LARS2
